Organism: Homo sapiens
Source: ChEA3 tissue library, breast
Content: genes co-expressed with the factor in samples of this tissue

Co-expressed genes (300):
SETD1A SUCLG2P2 FLVCR1 AMER2 FAM163A RP11-74M13.5 SEC14L3 USP11 RP11-281O15.5 ARL4AP1 C12orf56 ZNF548 LAMTOR3P2 AGGF1P8 RP11-756D7.1 RP11-667K14.8 RP11-552E4.3 OR2A14 RP11-444B24.2 RNASE11 MTND2P3 RPS27AP14 RP11-655B23.1 AGGF1P5 RP11-79J24.1
RP11-1324A7.2 TRAV8-3 PRKD2 RP1-15D7.1 RP11-368M16.8 PMS2P11 GPR75 RP11-262M14.2 ZMYM6 OR4C9P NXT1P1 CTD-3222D19.2 FAUP2 ZNF663P RP11-381O7.3 RP11-271K11.1 LSM3P4 AGGF1P7 RPL5P19 ATP1B3P1 BTBD6P1 RP11-382D8.3 OR4A49P ZNF382 HSP90AA5P
NFATC3 S1PR4 RRN3P1 RBMXL1 PPP6R2P1 CTD-3214H19.12 AC105443.2 RPL13AP23 RBMXP1 IGHV3-35 PSMA6P1 ACTBP12 GGNBP1 RINL PLEKHA3P1 OR2A25 ARHGDIG RP11-129H15.4 EBLN2 PSMD11 ZNF44 PRMT1P1 AGGF1P4 AC002400.1 KRT8P17
CARMIL3 DEFB108B ZNF529 SACK1C TOX4P1 RP11-182N22.7 RPL7P56 FBXW4P1 NXT1 RFC5 TBC1D29P ZNF101 AC131097.4 TRIM60 CDK5RAP1 NBPF12 DUS3L PINLYP GYPE SUPT20HL2 RP11-126O22.6 RP11-113C12.4 CALN1 FAUP1 TRIM33
DDX39A TEX13A GABRG3 ZNF17 CFAP299 CTD-2014N11.1 THOC5 RPH3A ABCB9 CTC-484M2.1 PECR RBM48 RP11-162O14.1 RP11-162O14.2 RP11-33O4.2 RIMS1 NBPF17P EP300 UBE2Q2P2 NOL9 POLN RP11-253E3.1 OR2A12 HLA-T ARL8A
CYP3A43 FAM131A USP16 RP11-34P1.1 ZNF233 FNTB TSSK2 RP11-798G7.4 RP11-718B12.1 PSAT1P2 HSFY1 RP11-548H18.2 FAM27D1 SLC25A19 BMS1P17 RP11-213G2.5 TPT1P3 RP11-23E10.4 RP11-543B16.2 ACIN1 RP11-126O22.8 FAM117B MTND1P10 USP9YP21 RP11-383G6.4
TRAV9-2 AC096582.9 COPS7B CTD-2265D6.2 RP11-621K7.1 APBA2 KCNJ10 SMIM21 XRRA1 POMZP3 THOC1 AC016734.2 GFRAL NLRC3 AC129778.2 TLE3 NR2C1 PRELID1P1 RP11-468E2.4 CHD3 JMY GDPD4 AC009414.1 MAPKAPK5 NPM1P43
POLE HIGD2B LRRIQ1 ATG2A SLC9A4 VSTM4 IRF9 IL10RA TIAM1 SF1 CHFR RPL32P9 CYSLTR2 CALM1P2 HAVCR1 MTND4P30 CTD-3105H18.14 CIMIP5 XYLB RP11-325E5.4 CCR4 RP11-346I3.2 RP11-762H8.2 RP11-435I10.3 MTCO3P21
RP11-995C19.2 ZNF724 BTBD6 MAP7D2 UBE2FP1 RPSAP13 ARSF PM20D1 RPL7P50 PDPK2P ZBTB17 CALM1P1 SLC5A7 PCDHA13 SYCP2L CIMIP4 LINC00674 KCNV1 VAX1 PABPC1P11 IGLON5 OR7D2 FDXACB1 PLEKHG2 EGFL8
PTGES3L IGHVII-28-2 NANOGNB TOGARAM1 BRD8 CTD-2651B20.4 RP11-627K11.1 THAP12P9 CYTH4 OAZ3 C10orf53 SLC25A34 RP11-368M16.9 RP11-548K12.1 PIGL TAC4 ODAD1 RPL23AP66 GPR37L1 RGPD5 SYTL4 GPX6 CTA-351J1.1 PHLPP1 RP11-104C4.2
ACADL CH17-60O17.11 IGHVII-44-2D SIVA1 SCB-64M4.1 APBA3 FAM216B RP11-314A20.1 TRBC2 TUBB8P10 ZNF99 RP11-318K12.1 SLCO5A1 DDX50P1 AGGF1P6 ZNF445 CATSPERG MID1IP1 LRRC2 KRTAP9-6 TSPYL3 CFL1P1 RP11-380N8.6 HSP90AB7P RBMXP4
CYB561A3 NR4A2 FAM182B LRIT3 SETD1B PDE3B FLJ42102 NOXRED1 C20orf144 RPP38 ENOSF1 GUK1 ZNF551 RP11-693N9.2 PCDHGA8 PPP4R3A SLC51A CEP164P1 LILRA2 ZYG11A VWA3B PRAM1 UGT1A7 RPGRIP1L HSPA8P4

Transcription factor: KDM2B (lysine demethylase 2B)
